# Tardive Dyskinesia

Organism: Homo sapiens
Source: Rat Genome Database disease ontology annotations
Evidence codes: IAGP association of genotype and phenotype

Drug-related movement disorder characterized by uncontrollable movements in certain muscles. It is associated with a long-term exposure to certain neuroleptic medications (e.g., METOCLOPRAMIDE).

Genes annotated directly (3):
- CYP1A2 (cytochrome P450 family 1 subfamily A member 2): treatment, IAGP PMID:10889552
- SOD2 (superoxide dismutase 2): IAGP PMID:12960753
- DRD3 (dopamine receptor D3): IAGP PMID:12960753

Identifier: DOID:9001312
Synonyms: Tardive Dystonia; Tardive Dystonias
Parent terms: is a Drug-Induced Dyskinesia
